Organism: Mus musculus
Source: Alliance of Genome Resources curated wild-type expression (part 4 of 11)
Aspect: anatomical structure
Further genes annotated only to more specific terms: 519

Genes expressed here, continued:
- Dpyd: (TS23, RNA in situ) PMID:21267068
- Dpysl2: (TS22, RNA in situ) PMID:14681479; (TS23, RNA in situ) PMID:16602821; 2 more
- Dpysl3: (TS22, RNA in situ) PMID:14681479
- Dpysl4 (dihydropyrimidinase-like 4): (TS22, RNA in situ) PMID:14681479
- Dram2: (TS28, knock-in reporter) PMID:24194600
- Drc8: (TS28, knock-in reporter) PMID:24194600
- Drd1: (TS23, RNA in situ) PMID:16602821; (TS28, RT-PCR); 1 more
- Drd2: (TS28, RNA in situ) PMID:16602821; (TS28, RT-PCR); 2 more
- Drd3 (dopamine receptor D3): (TS23, RNA in situ) PMID:16602821; (TS28, RT-PCR); 1 more
- Drd4: (TS28, RT-PCR); (TS28, RNA in situ) PMID:16602821; 1 more
- Drd5: (TS28, RT-PCR); (TS23, RNA in situ) PMID:16602821; 1 more
- Drosha: (TS23, RNA in situ) PMID:16602821; (TS28, RNA in situ) PMID:16602821
- Drp2: (TS28, RT-PCR)
- Dsc2: (TS28, RT-PCR)
- Dscam: (TS27, RNA in situ) PMID:12051741
- Dscaml1: (TS27, RNA in situ) PMID:12051741; (TS28, RNA in situ) PMID:11453658
- Dscc1: (TS22, RNA in situ) PMID:21440680
- Dse: (TS28, knock-in reporter) PMID:24194600
- Dspp (dentin sialophosphoprotein): (TS28, knock-in reporter) PMID:24194600
- Dst: (TS28, knock-in reporter) PMID:24194600
- Dstn: (TS28, knock-in reporter) PMID:24194600; (TS28, western) PMID:17875668
- Dstyk: (TS28, RNA in situ) PMID:17123648
- Dtd1: (TS22, RNA in situ) PMID:14681479
- Dtna: (TS28, western) PMID:39760982; (TS23, RNA in situ) PMID:16602821; 2 more
- Dtnb: (TS28, western) PMID:39760982
- Dtnbp1: (TS28, western) PMID:19546860; (TS23, RNA in situ) PMID:16602821; 1 more
- Dtx1: (TS22, RNA in situ) PMID:14681479; (TS22, RNA in situ) PMID:17953485
- Dtx4: (TS28, RNA in situ) PMID:16602821; (TS23, RNA in situ) PMID:16602821
- Dusp1: (TS28, RNA in situ) PMID:16602821; (TS23, RNA in situ) PMID:16602821; 1 more
- Dusp11: (TS23, RNA in situ) PMID:16602821; (TS28, RNA in situ) PMID:16602821
- Dusp12: (TS23, RNA in situ) PMID:16602821; (TS28, RNA in situ) PMID:16602821
- Dusp14: (TS28, RNA in situ) PMID:16602821; (TS23, RNA in situ) PMID:16602821
- Dusp16: (TS23, RNA in situ) PMID:16602821; (TS28, RNA in situ) PMID:16602821; 1 more
- Dusp18: (TS28, RNA in situ) PMID:16602821; (TS23, RNA in situ) PMID:16602821
- Dusp2 (dual specificity phosphatase 2): (TS23, RNA in situ) PMID:16602821; (TS28, RNA in situ) PMID:16602821
- Dusp3: (TS23, RNA in situ) PMID:16602821; (TS28, RNA in situ) PMID:16602821
- Dusp6: (TS28, RNA in situ) PMID:16602821; (TS23, RNA in situ) PMID:16602821
- Dusp8 (dual specificity phosphatase 8): (TS23, RNA in situ) PMID:16602821; (TS28, RNA in situ) PMID:16602821
- Dusp9: (TS22, RNA in situ) PMID:14681479
- Dut: (TS28, RNA in situ) PMID:16602821; (TS23, RNA in situ) PMID:16602821
- Dvl1 (dishevelled segment polarity protein 1): (TS23, RNA in situ) PMID:16602821; (TS23, RNA in situ) PMID:21267068; 2 more
- Dvl2: (TS25, RNA in situ) PMID:16487141; (TS23, RNA in situ) PMID:16602821; 2 more
- Dvl3 (dishevelled segment polarity protein 3): (TS23, RNA in situ) PMID:21267068; (TS28, RNA in situ) PMID:16487141; 3 more
- Dym: (TS28, RNA in situ) PMID:15226823
- Dync1i1: (TS28, RT-PCR) PMID:20657784
- Dync1i2: (TS28, RT-PCR) PMID:20657784; (TS28, RT-PCR) PMID:23055939
- Dynll1: (TS23, RNA in situ) PMID:16602821; (TS28, RNA in situ) PMID:16602821
- Dynlrb1: (TS28, RNA in situ) PMID:16602821; (TS23, RNA in situ) PMID:16602821
- Dynlt1b: (TS28, northern) PMID:9185665; (TS28, RNA in situ) PMID:15226823
- Dyrk1a: (TS28, RNA in situ) PMID:16602821; (TS25, western) PMID:9878567; 2 more
- Dyrk2: (TS28, RNA in situ) PMID:15226823
- Dzank1: (TS28, knock-in reporter) PMID:24194600
- E2f1: (TS27, RNA in situ) PMID:15618518
- E2f3: (TS22, RNA in situ) PMID:21440680; (TS22, RNA in situ) PMID:14681479
- E2f4: (TS22, RNA in situ) PMID:14681479; (TS23, RNA in situ) PMID:16602821; 1 more
- E2f6: (TS22, RNA in situ) PMID:14681479; (TS28, RT-PCR) PMID:14614146
- E2f8: (TS23, RNA in situ) PMID:16602821; (TS28, RNA in situ) PMID:16602821
- E4f1: (TS22, RNA in situ) PMID:14681479
- Eaf1: (TS28, knock-in reporter) PMID:24194600
- Ebag9: (TS23, RNA in situ) PMID:16602821; (TS28, RNA in situ) PMID:16602821
- Ebf1: (TS22, RNA in situ) PMID:14681479; (TS22, RNA in situ) PMID:17151198; 3 more
- Ebf2: (TS23, RNA in situ) PMID:16602821; (TS28, RNA in situ) PMID:16602821
- Ebf3: (TS24, knock-in reporter) PMID:24786561
- Ece1: (TS28, northern) PMID:10811845; (TS28, RNA in situ) PMID:15226823
- Ece2: (TS28, northern) PMID:10811845
- Ecel1: (TS23, RNA in situ) PMID:16602821; (TS28, RNA in situ) PMID:16602821
- Echs1: (TS22, RNA in situ) PMID:14681479
- Eci2: (TS28, knock-in reporter) PMID:24194600; (TS22, RNA in situ) PMID:14681479
- Ecscr: (TS28, northern) PMID:19416853; (TS28, RT-PCR) PMID:19416853
- Edc3: (TS28, RNA in situ) PMID:15226823
- Edf1: (TS28, RNA in situ) PMID:16602821; (TS23, RNA in situ) PMID:16602821
- Edn1 (endothelin 1): (TS28, RT-PCR); (TS28, RT-PCR) PMID:10194519
- Edn2: (TS28, RT-PCR) PMID:10194519
- Edn3: (TS28, RT-PCR) PMID:10194519
- Ednra (endothelin receptor type A): (TS28, RT-PCR) PMID:10194519; (TS28, knock-in reporter) PMID:24194600
- Ednrb: (TS28, RT-PCR) PMID:10194519; (TS23, RNA in situ) PMID:16602821; 1 more
- Eed: (TS23, RNA in situ) PMID:16602821; (TS28, RNA in situ) PMID:16602821
- Eef1a1: (TS28, RNA in situ) PMID:16602821; (TS23, RNA in situ) PMID:16602821; 1 more
- Eef1a2: (TS28, RNA in situ) PMID:16602821; (TS28, RT-PCR); 1 more
- Eef1akmt2: (TS28, knock-in reporter) PMID:24194600
- Eef1b2: (TS27, RT-PCR) PMID:24589776; (TS23, RNA in situ) PMID:16602821; 2 more
- Eef1e1: (TS28, RNA in situ) PMID:16602821; (TS23, RNA in situ) PMID:16602821
- Efcab14: (TS28, knock-in reporter) PMID:24194600
- Efemp1: (TS28, knock-in reporter) PMID:24194600
- Efemp2 (epidermal growth factor-containing fibulin-like extracellular matrix protein 2): (TS28, knock-in reporter); (TS28, RT-PCR)
- Efhc1: (TS28, RT-PCR) PMID:20015616
- Efna1: (TS23, RNA in situ) PMID:16602821; (TS22, RNA in situ) PMID:14681479; 1 more
- Efna2: (TS22, RNA in situ) PMID:14681479; (TS28, RNA in situ) PMID:16602821; 2 more
- Efna3 (ephrin A3): (TS22, RNA in situ) PMID:14681479; (TS28, RNA in situ) PMID:16602821; 1 more
- Efna4: (TS23, RNA in situ) PMID:16602821; (TS28, RNA in situ) PMID:16602821
- Efna5: (TS23, RNA in situ) PMID:16602821; (TS28, RNA in situ) PMID:16602821; 5 more
- Efnb1: (TS23, RNA in situ) PMID:16602821; (TS27, immunohistochemistry) PMID:10495276; 2 more
- Efnb2: (TS27, immunohistochemistry) PMID:10495276; (TS23, RNA in situ) PMID:16602821; 1 more
- Efnb3: (TS28, northern) PMID:8808709; (TS22, RNA in situ) PMID:14681479; 4 more
- Efs: (TS28, RT-PCR)
- Egf: (TS28, RT-PCR); (TS27, western) PMID:20133770
- Egfl7: (TS24, RNA in situ) PMID:15226823; (TS28, RNA in situ) PMID:15226823
- Egfr: (TS23, RNA in situ) PMID:16602821; (TS28, RNA in situ) PMID:16602821; 1 more
- Egr1: (TS23, RNA in situ) PMID:16602821; (TS28, RNA in situ) PMID:15226823; 1 more
- Egr4: (TS27, RNA in situ) PMID:15618518; (TS28, knock-in reporter) PMID:24194600
- Ehf (ets homologous factor): (TS23, RNA in situ) PMID:16602821; (TS28, RNA in situ) PMID:16602821
- Ehhadh: (TS22, RNA in situ) PMID:14681479; (TS23, RNA in situ) PMID:16602821; 1 more
- Ehmt1: (TS22, RNA in situ) PMID:14681479
- Ehmt2: (TS22, RNA in situ) PMID:14681479
- Ei24: (TS28, RT-PCR)
- Eif1ad: (TS28, knock-in reporter) PMID:24194600
- Eif1b: (TS28, knock-in reporter) PMID:24194600
- Eif2b1: (TS23, RNA in situ) PMID:16602821; (TS28, RNA in situ) PMID:16602821
- Eif2b3: (TS28, RNA in situ) PMID:16602821; (TS23, RNA in situ) PMID:16602821
- Eif2b4: (TS23, RNA in situ) PMID:16602821; (TS28, knock-in reporter) PMID:24194600; 1 more
- Eif2b5: (TS28, RNA in situ) PMID:16602821; (TS23, RNA in situ) PMID:16602821
- Eif3a: (TS23, RNA in situ) PMID:16602821; (TS28, RNA in situ) PMID:16602821
- Eif3c: (TS23, RNA in situ) PMID:16602821; (TS28, RNA in situ) PMID:16602821
- Eif3h: (TS23, RNA in situ) PMID:16602821; (TS28, RNA in situ) PMID:16602821
- Eif4e3: (TS23, RNA in situ) PMID:16602821; (TS28, RNA in situ) PMID:16602821
- Eif4ebp1: (TS23, RNA in situ) PMID:16602821; (TS28, RNA in situ) PMID:16602821
- Eif4h: (TS28, knock-in reporter) PMID:24194600
- Eif5: (TS28, RNA in situ) PMID:15226823
- Elavl1: (TS28, RNA in situ) PMID:16602821; (TS28, knock-in reporter) PMID:24194600; 1 more
- Elavl2: (TS28, RT-PCR); (TS23, RNA in situ) PMID:16602821; 1 more
- Elavl3: (TS23, RNA in situ) PMID:16602821; (TS28, RNA in situ) PMID:16602821
- Elavl4: (TS23, RNA in situ) PMID:16602821; (TS28, western) PMID:20584986; 1 more
- Elf1: (TS22, RNA in situ) PMID:14681479
- Elf2: (TS28, RNA in situ) PMID:15226823; (TS28, RNA in situ) PMID:16602821; 1 more
- Elf3: (TS28, RNA in situ) PMID:16602821; (TS23, RNA in situ) PMID:16602821
- Elfn2: (TS28, knock-in reporter) PMID:24194600
- Elk1: (TS22, RNA in situ) PMID:14681479
- Elk3: (TS22, RNA in situ) PMID:14681479
- Elk4: (TS28, RNA in situ) PMID:16602821; (TS23, RNA in situ) PMID:16602821
- Elmo1: (TS25, RNA in situ) PMID:31521773; (TS27, RNA in situ) PMID:16443196; 4 more
- Elmo2 (engulfment and cell motility 2): (TS27, RNA in situ) PMID:16443196; (TS28, RNA in situ) PMID:16443196; 3 more
- Elmo3: (TS28, RNA in situ) PMID:31521773; (TS28, RNA in situ) PMID:16602821; 1 more
- Elmod2: (TS28, knock-in reporter) PMID:24194600
- Eln: (TS26, RT-PCR) PMID:15018818; (TS28, RT-PCR) PMID:15018818
- Elof1: (TS28, knock-in reporter) PMID:24194600
- Elovl2: (TS22, RNA in situ) PMID:14681479
- Elovl5: (TS22, RNA in situ) PMID:14681479
- Emc10 (ER membrane protein complex subunit 10): (TS28, knock-in reporter) PMID:24194600
- Emc6: (TS28, knock-in reporter) PMID:24194600
- Emc8: (TS28, knock-in reporter) PMID:24194600
- Emg1: (TS28, knock-in reporter) PMID:24194600
- Eml1: (TS28, RNA in situ) PMID:15226823
- Eml2: (TS28, knock-in reporter) PMID:24194600
- Eml4: (TS28, RNA in situ) PMID:17196341; (TS27, RNA in situ) PMID:17196341; 4 more
- Emp1: (TS23, immunohistochemistry) PMID:10521561; (TS21, immunohistochemistry) PMID:10521561
- Emp3: (TS28, northern) PMID:9204931; (TS23, northern) PMID:9204931
- Emx2: (TS23, RNA in situ) PMID:16602821; (TS28, RNA in situ) PMID:16602821
- En1 (engrailed 1): (TS28, RNA in situ) PMID:16602821; (TS24, immunohistochemistry) PMID:19940436; 13 more
- En2: (TS23, RNA in situ) PMID:2907320; (TS23, RNA in situ) PMID:2454212; 13 more
- Enah: (TS27, western) PMID:10069337; (TS23, RNA in situ) PMID:16602821; 2 more
- Enc1: (TS22, RNA in situ) PMID:14681479; (TS23, RNA in situ) PMID:16602821; 1 more
- Eno1: (TS28, RNA in situ) PMID:16602821; (TS23, RNA in situ) PMID:16602821; 2 more
- Eno2: (TS22, RNA in situ) PMID:14681479; (TS22, RNA in situ) PMID:17626619; 3 more
- Eno3: (TS22, RNA in situ) PMID:14681479; (TS22, RNA in situ) PMID:17626619; 1 more
- Enox1: (TS28, knock-in reporter) PMID:24194600
- Enpp1: (TS23, RNA in situ) PMID:16602821; (TS28, RNA in situ) PMID:16602821
- Enpp2: (TS23, RNA in situ) PMID:16602821; (TS28, RNA in situ) PMID:16602821
- Enpp5: (TS28, RNA in situ) PMID:16602821; (TS28, knock-in reporter) PMID:24194600; 1 more
- Ensa: (TS23, RNA in situ) PMID:16602821; (TS28, RNA in situ) PMID:16602821
- Entpd3: (TS22, RNA in situ) PMID:14681479
- Entpd4: (TS23, RNA in situ) PMID:16602821; (TS28, RT-PCR) PMID:27163549; 1 more
- Entpd6: (TS22, RNA in situ) PMID:14681479
- Eomes: (TS28, knock-in reporter) PMID:24194600; (TS24, RNA in situ) PMID:10473127; 6 more
- Epas1: (TS28, knock-in reporter) PMID:24194600
- Epb41 (erythrocyte membrane protein band 4.1): (TS23, RNA in situ) PMID:16602821; (TS28, RNA in situ) PMID:16602821; 1 more
- Epb41l1 (erythrocyte membrane protein band 4.1 like 1): (TS28, knock-in reporter) PMID:24194600
- Epb41l2: (TS23, RNA in situ) PMID:16602821; (TS28, RNA in situ) PMID:15226823; 1 more
- Epb41l3: (TS23, RNA in situ) PMID:16602821; (TS28, RNA in situ) PMID:16602821
- Epb41l4a: (TS28, knock-in reporter) PMID:24194600
- Epb41l4b (erythrocyte membrane protein band 4.1 like 4b): (TS28, knock-in reporter) PMID:24194600
- Epcam: (TS23, RNA in situ) PMID:16602821; (TS28, RNA in situ) PMID:16602821
- Epcip: (TS22, RNA in situ) PMID:14681479
- Epha1: (TS23, RNA in situ) PMID:16602821; (TS28, RNA in situ) PMID:16602821
- Epha10: (TS28, knock-in reporter) PMID:24194600
- Epha2: (TS28, RNA in situ) PMID:16602821; (TS23, RNA in situ) PMID:16602821
- Epha3: (TS23, RNA in situ) PMID:16602821; (TS28, RNA in situ) PMID:16602821; 3 more
- Epha4: (TS25, immunohistochemistry) PMID:14516691; (TS25, immunohistochemistry) PMID:28542916; 12 more
- Epha5: (TS21, knock-in reporter) PMID:19326470; (TS27, immunohistochemistry) PMID:10495276; 2 more
- Epha6: (TS28, RNA in situ) PMID:16602821; (TS23, RNA in situ) PMID:16602821
- Epha7: (TS25, RNA in situ) PMID:8750872; (TS25, RNA in situ) PMID:8541219; 9 more
- Epha8: (TS28, RNA in situ) PMID:16602821; (TS23, RNA in situ) PMID:21267068; 1 more
- Ephb1: (TS22, RNA in situ) PMID:14681479; (TS28, RNA in situ) PMID:16602821; 2 more
- Ephb2: (TS28, RNA in situ) PMID:16602821; (TS22, RNA in situ) PMID:14681479; 1 more
- Ephb3: (TS23, RNA in situ) PMID:16602821; (TS28, RNA in situ) PMID:16602821
- Ephb4: (TS28, RT-PCR)
- Ephb6: (TS23, RNA in situ) PMID:16602821; (TS22, RNA in situ) PMID:14681479; 1 more
- Epm2a: (TS28, RNA in situ) PMID:11355878
- Eprs1: (TS28, RT-PCR) PMID:30995482
- Eps8: (TS28, RNA in situ) PMID:16602821; (TS23, RNA in situ) PMID:16602821
- Eps8l1: (TS28, knock-in reporter) PMID:24194600
- Eps8l3: (TS22, RNA in situ) PMID:14681479
- Epyc: (TS23, RNA in situ) PMID:16602821; (TS28, RNA in situ) PMID:16602821
- Erap1: (TS28, knock-in reporter); (TS28, RT-PCR)
- Erbb2: (TS28, RT-PCR)
- Erbb4: (TS27, RT-PCR) PMID:29317193; (TS26, RNA in situ) PMID:9342050
- Erc2: (TS28, RNA in situ) PMID:16602821; (TS23, RNA in situ) PMID:16602821
- Ercc3: (TS28, northern) PMID:7805288
- Ercc4: (TS23, RNA in situ) PMID:16602821; (TS28, RNA in situ) PMID:16602821
- Ercc5: (TS23, RNA in situ) PMID:16602821; (TS28, RNA in situ) PMID:16602821
- Erdr1x: (TS23, RNA in situ) PMID:16602821; (TS28, RNA in situ) PMID:16602821
- Erdr1y: (TS28, RNA in situ) PMID:16602821; (TS23, RNA in situ) PMID:16602821
- Erf: (TS28, knock-in reporter) PMID:24194600
- Erg: (TS22, RNA in situ) PMID:14681479
- Ergic3: (TS28, RT-PCR) PMID:23055939
- Erh: (TS22, RNA in situ) PMID:14681479
- Eri3: (TS28, knock-in reporter) PMID:24194600
- Ermp1: (TS28, knock-in reporter) PMID:24194600
- Ern2 (endoplasmic reticulum to nucleus signalling 2): (TS28, RNA in situ) PMID:16602821; (TS23, RNA in situ) PMID:16602821
- Esco2: (TS22, RNA in situ) PMID:21440680; (TS22, RNA in situ) PMID:14681479
- Espl1: (TS22, RNA in situ) PMID:14681479
- Esr1: (TS28, RT-PCR); (TS22, RNA in situ) PMID:14681479
- Esr2: (TS27, RNA in situ) PMID:15618518; (TS26, immunohistochemistry) PMID:17159139; 1 more
- Esrra: (TS21, RNA in situ) PMID:9256346; (TS28, knock-in reporter); 4 more
- Esrrg: (TS27, RNA in situ) PMID:15618518; (TS28, RT-PCR); 3 more
- Ess2: (TS23, RNA in situ) PMID:16602821; (TS28, RNA in situ) PMID:16602821; 1 more
- Esx1: (TS27, RNA in situ) PMID:15618518
- Etf1: (TS23, RNA in situ) PMID:16602821; (TS28, RNA in situ) PMID:16602821
- Etfa: (TS22, RNA in situ) PMID:14681479
- Etfdh (electron transferring flavoprotein, dehydrogenase): (TS22, RNA in situ) PMID:14681479
- Ets1: (TS27, RNA in situ) PMID:15618518; (TS22, RNA in situ) PMID:14681479
- Etv1: (TS23, RNA in situ) PMID:16602821; (TS28, RNA in situ) PMID:16602821
- Etv3: (TS27, RNA in situ) PMID:15618518; (TS28, RNA in situ) PMID:16602821; 1 more
- Etv4: (TS24, RNA in situ) PMID:19544582; (TS28, RNA in situ) PMID:19544582
- Etv5: (TS28, RNA in situ) PMID:19544582; (TS28, RNA in situ) PMID:16602821; 4 more
- Etv6: (TS28, RNA in situ) PMID:16602821; (TS22, RNA in situ) PMID:14681479; 1 more
- Eva1c: (TS22, RNA in situ) PMID:14681479; (TS22, RNA in situ) PMID:12466854
- Evl: (TS23, RNA in situ) PMID:16602821; (TS28, western) PMID:10069337; 2 more
- Evx1: (TS23, RNA in situ) PMID:16602821; (TS28, RNA in situ) PMID:16602821; 1 more
- Evx2: (TS27, RNA in situ) PMID:15618518; (TS28, RNA in situ) PMID:16602821; 1 more
- Ewsr1: (TS28, western) PMID:11422378; (TS28, western) PMID:28453628; 1 more
- Exoc8: (TS28, knock-in reporter) PMID:24194600
- Exosc6: (TS28, RNA in situ) PMID:16602821; (TS23, RNA in situ) PMID:16602821
- Exosc8: (TS28, knock-in reporter) PMID:24194600
- Ext1: (TS22, RNA in situ) PMID:14681479
- Ext2: (TS23, RNA in situ) PMID:16602821; (TS22, RNA in situ) PMID:14681479; 1 more
- Extl3: (TS22, RNA in situ) PMID:15246697; (TS22, RNA in situ) PMID:14681479
- Eya3 (EYA transcriptional coactivator and phosphatase 3): (TS28, RNA in situ) PMID:15226823
- Ezh2: (TS24, RT-PCR) PMID:25370275; (TS28, RT-PCR); 1 more
- Ezr: (TS24, RNA in situ) PMID:23229862; (TS28, western) PMID:15797715; 5 more
- F13a1 (coagulation factor XIII, A1 subunit): (TS28, knock-in reporter) PMID:24194600
- F2r (coagulation factor II thrombin receptor): (TS28, RNA in situ) PMID:16602821; (TS28, immunohistochemistry) PMID:10952021; 2 more
- F2rl1: (TS28, RNA in situ) PMID:16602821; (TS23, RNA in situ) PMID:16602821; 1 more
- F2rl2 (coagulation factor II thrombin receptor like 2): (TS23, RNA in situ) PMID:16602821; (TS28, RNA in situ) PMID:16602821
- F2rl3: (TS23, RNA in situ) PMID:16602821; (TS28, RNA in situ) PMID:16602821
- F3: (TS28, immunohistochemistry) PMID:16409465
- F7: (TS28, RT-PCR)
- F8: (TS28, RT-PCR)
- Fabp3: (TS28, RT-PCR); (TS22, RNA in situ) PMID:14681479
- Fabp4: (TS28, RNA in situ) PMID:16602821; (TS23, RNA in situ) PMID:16602821
- Fabp5: (TS28, RNA in situ) PMID:16602821; (TS23, RNA in situ) PMID:16602821
- Fabp7: (TS28, immunohistochemistry) PMID:8161459; (TS27, immunohistochemistry) PMID:31586559; 6 more
- Fadd: (TS28, RT-PCR)
- Fads1: (TS28, knock-in reporter) PMID:24194600
- Faf1: (TS28, RT-PCR)
- Fah: (TS22, RNA in situ) PMID:14681479
- Faim2: (TS28, RT-PCR); (TS28, knock-in reporter)
- Fam120a: (TS28, RNA in situ) PMID:15226823
- Fam120b: (TS28, knock-in reporter) PMID:24194600
- Fam131a (family with sequence similarity 131, member A): (TS28, RNA in situ) PMID:16602821; (TS23, RNA in situ) PMID:16602821
- Fam13b: (TS28, knock-in reporter) PMID:24194600
- Fam161a: (TS28, RNA in situ) PMID:15226823
- Fam171b: (TS28, RNA in situ) PMID:16602821; (TS23, RNA in situ) PMID:16602821
- Fam181a: (TS28, RT-PCR) PMID:26407640
- Fam181b: (TS28, RT-PCR) PMID:26407640
- Fam193b: (TS23, RNA in situ) PMID:16602821; (TS28, RNA in situ) PMID:16602821
- Fam20a: (TS28, knock-in reporter) PMID:24194600
- Fam20c (FAM20C, golgi associated secretory pathway kinase): (TS28, knock-in reporter) PMID:24194600
- Fam217b: (TS28, knock-in reporter) PMID:24194600
- Fam220a: (TS28, western) PMID:23917203
- Fam222b (family with sequence similarity 222, member B): (TS23, RNA in situ) PMID:16602821; (TS28, RNA in situ) PMID:16602821
- Fam234b: (TS23, RNA in situ) PMID:16602821; (TS28, RNA in situ) PMID:16602821
- Fam3c: (TS28, immunohistochemistry) PMID:27256505; (TS28, western) PMID:27256505
- Fam72a: (TS28, knock-in reporter) PMID:24194600
- Fancc: (TS28, RNA in situ) PMID:15226823
- Fance: (TS28, RNA in situ) PMID:15226823
- Far2: (TS28, knock-in reporter) PMID:24194600
- Farp1: (TS23, RNA in situ) PMID:16602821; (TS28, RNA in situ) PMID:16602821
- Farp2: (TS28, RNA in situ) PMID:16602821; (TS28, RNA in situ) PMID:12935915; 5 more
- Fars2: (TS22, RNA in situ) PMID:14681479
- Farsb: (TS22, RNA in situ) PMID:14681479
- Fas: (TS28, RT-PCR)
- Fasl: (TS28, RT-PCR)
- Fasn: (TS22, RNA in situ) PMID:14681479
- Fastkd2: (TS28, knock-in reporter) PMID:24194600
- Fastkd5: (TS28, knock-in reporter) PMID:24194600
- Fat1: (TS28, RT-PCR) PMID:16059920; (TS28, RNA in situ) PMID:16059920
- Fat2 (FAT atypical cadherin 2): (TS28, RNA in situ) PMID:16059920; (TS28, RT-PCR) PMID:16059920
- Fat3: (TS27, RNA in situ) PMID:17131403; (TS28, western) PMID:17131403; 3 more
- Fat4: (TS28, RT-PCR) PMID:16059920
- Fbln1: (TS21, RNA in situ) PMID:8850569
- Fbln2: (TS22, RNA in situ) PMID:8850569
- Fbln5: (TS28, RNA in situ) PMID:16602821
- Fbln7: (TS28, knock-in reporter) PMID:24194600
- Fbxl16: (TS28, knock-in reporter) PMID:24194600
- Fbxl20: (TS28, knock-in reporter) PMID:24194600
- Fbxl21: (TS28, knock-in reporter) PMID:24194600
- Fbxl22: (TS28, knock-in reporter) PMID:24194600
- Fbxl5: (TS28, RNA in situ) PMID:16602821; (TS23, RNA in situ) PMID:16602821
- Fbxo11: (TS28, knock-in reporter) PMID:24194600
- Fbxo25: (TS22, RNA in situ) PMID:16278047
- Fbxo30: (TS28, knock-in reporter) PMID:24194600
- Fbxo38: (TS28, RNA in situ) PMID:16602821; (TS23, RNA in situ) PMID:16602821
- Fbxo41: (TS27, western) PMID:26063905; (TS28, western) PMID:26063905; 3 more
- Fbxo44: (TS28, knock-in reporter) PMID:24194600
- Fbxw2: (TS28, RNA in situ) PMID:16602821; (TS23, RNA in situ) PMID:16602821
- Fbxw9: (TS28, knock-in reporter) PMID:24194600
- Fcamr (Fc receptor, IgA, IgM, high affinity): (TS28, immunohistochemistry) PMID:29507409
- Fcer1g: (TS23, RNA in situ) PMID:16602821; (TS28, RNA in situ) PMID:16602821
- Fdft1: (TS22, RNA in situ) PMID:14681479
- Fdps: (TS22, RNA in situ) PMID:14681479
- Fdxacb1: (TS28, knock-in reporter) PMID:24194600
- Fem1a: (TS28, RNA in situ) PMID:16602821; (TS23, RNA in situ) PMID:16602821
- Fem1b: (TS23, RNA in situ) PMID:16602821; (TS28, RNA in situ) PMID:16602821
- Fem1c: (TS28, RNA in situ) PMID:16602821; (TS23, RNA in situ) PMID:16602821
- Fer: (TS28, RNA in situ) PMID:16602821; (TS23, RNA in situ) PMID:16602821
- Fes: (TS28, RNA in situ) PMID:16602821; (TS23, RNA in situ) PMID:16602821
- Fez1: (TS28, western) PMID:18647754
- Fezf2: (TS28, RNA in situ) PMID:16602821; (TS23, RNA in situ) PMID:16602821
- Fgd1: (TS28, RT-PCR)
- Fgf1: (TS23, RNA in situ) PMID:16602821; (TS28, RNA in situ) PMID:19544582; 5 more
- Fgf10: (TS22, RNA in situ) PMID:14681479
- Fgf11: (TS23, RNA in situ) PMID:16602821; (TS28, RNA in situ) PMID:8790420; 2 more
- Fgf12: (TS28, RNA in situ) PMID:8790420; (TS28, RNA in situ) PMID:10644718; 1 more
- Fgf13: (TS28, RNA in situ) PMID:10644718; (TS22, RNA in situ) PMID:14681479
- Fgf14: (TS22, RNA in situ) PMID:14681479; (TS22, RNA in situ) PMID:17953485; 1 more
- Fgf15: (TS26, RNA in situ) PMID:12915315; (TS21, RT-PCR) PMID:28560839; 7 more
- Fgf17: (TS24, RNA in situ) PMID:19544582
- Fgf18: (TS22, RNA in situ) PMID:14681479
- Fgf2: (TS28, RT-PCR) PMID:8883961; (TS27, RNA in situ) PMID:19544582
- Fgf21: (TS28, RNA in situ) PMID:19544582
- Fgf22: (TS28, knock-in reporter) PMID:24194600
- Fgf3: (TS22, RNA in situ) PMID:14681479; (TS22, RNA in situ) PMID:16123981; 3 more
- Fgf4: (TS24, RNA in situ) PMID:19544582; (TS27, RNA in situ) PMID:19544582
- Fgf5: (TS26, RNA in situ) PMID:16123981; (TS26, RNA in situ) PMID:29168327; 5 more
- Fgf6: (TS28, RT-PCR) PMID:8883961; (TS28, RNA in situ) PMID:8883961; 3 more
- Fgf7: (TS28, RT-PCR) PMID:8883961
- Fgf8: (TS28, RT-PCR) PMID:8883961; (TS27, knock-in reporter) PMID:19544582; 3 more
- Fgf9: (TS24, RNA in situ) PMID:19544582; (TS28, knock-in reporter) PMID:24194600; 3 more
- Fgfr1: (TS27, RT-PCR) PMID:19544582; (TS28, RNA in situ) PMID:15226823; 9 more
- Fgfr2: (TS28, RNA in situ) PMID:16602821; (TS28, RT-PCR) PMID:19544582; 7 more
- Fgfr3: (TS27, RT-PCR) PMID:19544582; (TS28, RT-PCR) PMID:8883961; 8 more
- Fgfr4: (TS27, RT-PCR) PMID:19544582; (TS28, RT-PCR) PMID:19544582; 6 more
- Fgfrl1: (TS27, RNA in situ) PMID:19544582; (TS23, RNA in situ) PMID:16602821; 2 more
- Fh1: (TS22, RNA in situ) PMID:17626619; (TS22, RNA in situ) PMID:14681479
- Fibcd1: (TS28, RT-PCR) PMID:35916241
- Fibin: (TS28, RT-PCR) PMID:21615908
- Ficd (FIC domain containing): (TS28, knock-in reporter) PMID:24194600
- Fitm2: (TS28, knock-in reporter) PMID:24194600
- Fjx1 (four jointed box 1): (TS28, RT-PCR) PMID:16059920; (TS27, RNA in situ) PMID:10072791; 1 more
- Fkbp2: (TS23, RNA in situ) PMID:16602821; (TS28, RNA in situ) PMID:16602821
- Fkbp3: (TS22, RNA in situ) PMID:14681479; (TS23, RNA in situ) PMID:15908283
- Fkbp5 (FK506 binding protein 5): (TS28, RT-PCR)
- Fkbp7: (TS23, RNA in situ) PMID:16602821; (TS28, RNA in situ) PMID:16602821
- Fkbp8: (TS28, western) PMID:25077969
- Fkbpl: (TS28, knock-in reporter) PMID:24194600
- Fktn (fukutin): (TS28, RNA in situ) PMID:16602821; (TS23, RNA in situ) PMID:12408965; 2 more
- Fli1: (TS22, RNA in situ) PMID:12466854
- Flii: (TS28, knock-in reporter) PMID:24194600
- Flot1: (TS22, RNA in situ) PMID:14681479
- Flot2: (TS28, RT-PCR)
- Flrt2: (TS28, RNA in situ) PMID:16602821; (TS23, RNA in situ) PMID:16602821
- Flt1: (TS28, RT-PCR); (TS28, RNA in situ) PMID:16602821; 1 more
- Flt3: (TS23, RNA in situ) PMID:16602821; (TS28, northern) PMID:7917833; 1 more
- Flt3l: (TS28, RNA in situ) PMID:16602821; (TS23, RNA in situ) PMID:16602821
- Flt4: (TS23, RNA in situ) PMID:16602821; (TS28, RNA in situ) PMID:16602821
- Flywch1: (TS28, knock-in reporter) PMID:24194600
- Flywch2: (TS28, knock-in reporter) PMID:24194600
- Fmc1: (TS28, knock-in reporter) PMID:24194600
- Fmn1: (TS28, northern) PMID:2392150
- Fmn2: (TS28, northern) PMID:10781961; (TS28, RNA in situ) PMID:15053972
- Fmo3: (TS23, RNA in situ) PMID:16602821; (TS28, RNA in situ) PMID:16602821
- Fmod: (TS23, RNA in situ) PMID:16602821; (TS28, RNA in situ) PMID:16602821
- Fmr1: (TS28, RNA in situ) PMID:16602821; (TS23, RNA in situ) PMID:16602821; 1 more
- Fnta: (TS28, knock-in reporter) PMID:24194600; (TS28, RT-PCR)
- Fos: (TS26, northern) PMID:7656403; (TS27, northern) PMID:7656403; 2 more
- Fosb: (TS27, RNA in situ) PMID:15618518
- Foxa1: (TS28, RNA in situ) PMID:16602821; (TS23, RNA in situ) PMID:16602821
- Foxa2 (forkhead box A2): (TS23, RNA in situ) PMID:16602821; (TS28, RNA in situ) PMID:16602821
- Foxa3: (TS23, RNA in situ) PMID:16602821; (TS28, RNA in situ) PMID:16602821
- Foxb1: (TS21, RT-PCR) PMID:28560839
- Foxb2 (forkhead box B2): (TS22, RNA in situ) PMID:14681479
- Foxc2: (TS28, RNA in situ) PMID:16602821
- Foxd1: (TS23, RNA in situ) PMID:16602821; (TS28, RNA in situ) PMID:16602821
- Foxd3: (TS28, RNA in situ) PMID:16602821; (TS27, RNA in situ) PMID:15618518; 1 more
- Foxe1: (TS22, RNA in situ) PMID:25652407
- Foxf1: (TS28, immunohistochemistry) PMID:12711542; (TS28, knock-in reporter) PMID:12711542
- Foxg1: (TS27, RNA in situ) PMID:15618518
- Foxi1: (TS22, RNA in situ) PMID:14681479
- Foxj2: (TS28, RNA in situ) PMID:16602821; (TS23, RNA in situ) PMID:16602821; 1 more
- Foxk1: (TS28, RNA in situ) PMID:16602821; (TS27, RNA in situ) PMID:15618518; 1 more
- Foxl1: (TS27, RNA in situ) PMID:15618518
- Foxm1: (TS28, RNA in situ) PMID:16602821; (TS23, RNA in situ) PMID:16602821; 2 more
- Foxn1: (TS23, RNA in situ) PMID:16602821; (TS28, RNA in situ) PMID:16602821
- Foxn2: (TS22, RNA in situ) PMID:21440680
- Foxn4: (TS28, RNA in situ) PMID:16602821; (TS23, RNA in situ) PMID:16602821
- Foxo1: (TS28, knock-in reporter) PMID:24194600; (TS28, RNA in situ) PMID:16602821; 1 more
- Foxo3: (TS28, RNA in situ) PMID:16602821; (TS28, knock-in reporter) PMID:24194600; 1 more
- Foxo4: (TS28, RNA in situ) PMID:16602821; (TS23, RNA in situ) PMID:16602821
- Foxo6: (TS22, RNA in situ) PMID:12857750
- Foxp1: (TS28, northern) PMID:14980377; (TS23, RNA in situ) PMID:12711548; 3 more
- Foxp2: (TS28, RNA in situ) PMID:12687690; (TS28, RNA in situ) PMID:16602821; 21 more
- Foxp3: (TS23, RNA in situ) PMID:16602821; (TS28, RNA in situ) PMID:16602821
- Foxp4 (forkhead box P4): (TS23, RNA in situ) PMID:16602821; (TS27, RNA in situ) PMID:15618518; 3 more
- Foxq1: (TS27, RNA in situ) PMID:15618518
- Foxred2: (TS28, knock-in reporter) PMID:24194600
- Fpgs: (TS28, RT-PCR)
- Fras1: (TS28, RT-PCR) PMID:17462874
- Frat1: (TS28, RT-PCR) PMID:11779183; (TS27, RT-PCR) PMID:11779183
- Frat2: (TS23, RNA in situ) PMID:21267068; (TS22, RNA in situ) PMID:14681479
- Frem1: (TS28, RT-PCR) PMID:17462874
- Frem2: (TS28, RT-PCR) PMID:17462874
- Frk: (TS28, RT-PCR)
- Frmd4b: (TS28, knock-in reporter) PMID:24194600
- Frmd7: (TS27, western) PMID:19892780
- Frrs1l: (TS28, knock-in reporter) PMID:27236917; (TS28, knock-in reporter) PMID:24194600
- Frs2: (TS28, RNA in situ) PMID:19187780; (TS28, immunohistochemistry) PMID:19187780; 1 more
- Fryl (FRY like transcription coactivator): (TS28, RNA in situ) PMID:15226823
- Frzb: (TS28, RT-PCR)
- Fscn1: (TS22, RNA in situ) PMID:15465486; (TS28, knock-in reporter) PMID:24194600; 1 more
- Fstl1 (follistatin-like 1): (TS28, knock-in reporter) PMID:24194600
- Fstl5: (TS28, RNA in situ) PMID:16602821; (TS23, RNA in situ) PMID:16602821
- Ftcd: (TS22, RNA in situ) PMID:14681479
- Fth1: (TS23, RNA in situ) PMID:16602821; (TS28, knock-in reporter) PMID:24194600; 2 more
- Ftsj3: (TS28, RNA in situ) PMID:16602821; (TS23, RNA in situ) PMID:16602821

Structure: cerebellum
Identifier: EMAPA:17787
Parent terms: part of metencephalon alar plate
Child terms with annotated genes: cerebellum intraventricular portion (20); rest of cerebellum (632); cerebellum dorsal part (4); cerebellum lateral part (7); cerebellum layer (1321); cerebellum vermis (37); cerebellar hemisphere (12); cerebellum lobe (10); cerebellum white matter (159); cerebellum Purkinje cell cluster (45); cerebellum gray matter (922); cerebellum lobule (32); cerebellum fissure (1)
